# TRICLABENDAZOLE

Organism: Homo sapiens
Source: Probes & Drugs

Targets (14):
- ENO: inhibitor
- FBXO3 (F-box protein 3): biochemical pActivity 4.8
- FFP: biochemical pActivity 4.3
- HSP90AA1 (heat shock protein 90 alpha family class A member 1): biochemical pActivity 5.37
- KMT2A (lysine methyltransferase 2A): biochemical pActivity 4.78
- MAPT (microtubule associated protein tau): biochemical pActivity 4.9
- MEN1 (menin 1): biochemical pActivity 4.78
- MT-ND3 (mitochondrially encoded NADH dehydrogenase 3): inhibitor
- NPSR1 (neuropeptide S receptor 1): biochemical pActivity 4.9
- PF3D7_1443900: biochemical pActivity 5.19
- RORC (RAR related orphan receptor C): biochemical pActivity 4.7
- SKA: biochemical pActivity 5.43
- SLC7A1 (solute carrier family 7 member 1): inhibitor
- TTR (transthyretin): biochemical pActivity 5.46
